Organism: Xenopus tropicalis
Source: Alliance of Genome Resources disease annotations
Evidence codes: IEA electronic annotation

Associated genes (3):
- acvr1 (activin A receptor type 1): implicated via orthology, IEA based on sax (Dme)
- acvrl1 (activin A receptor like type 1): implicated via orthology, IEA based on sax (Dme)
- mfsd8 (major facilitator superfamily domain containing 8): implicated via orthology, IEA based on Cln7 (Dme), MFSD8 (Hsa), Mfsd8 (Mmu)

Disease: neuronal ceroid lipofuscinosis 7
A neuronal ceroid lipofuscinosis that is characterized by late-infantile onset of symptoms (seizures or motor impairment followed by mental regression, myoclonus, speech impairment, loss of vision, and personality disorders) and has material basis in homozygous or compound heterozygous mutation in the MFSD8 gene on chromosome 4q28.
Identifier: DOID:0110722
Synonyms: CLN7
Parent terms: is a autosomal recessive disease; is a neuronal ceroid lipofuscinosis
